L-tyrosine binding
Xenopus laevis, Gene Ontology annotations

Binding to L-tyrosine, 2-amino-3-(4-hydroxyphenyl)propanoic acid.

Identifier: GO:0072545
Synonyms: L-Tyr binding
Parent terms: is a amino acid binding; is a carboxylic acid binding; is a cation binding
Aspect: molecular function
Evidence codes: IEA electronic annotation

Genes annotated directly (3):
- gpr143.L (G protein-coupled receptor 143 L homeolog): enables, IEA
- gpr143.S (G protein-coupled receptor 143 S homeolog): enables, IEA
- gpr143l.L (G protein-coupled receptor 143 like L homeolog): enables, IEA
